INTS6 (integrator complex subunit 6)
Homo sapiens, TransmiR v3, ChIP-seq

Level 1: binding at a predicted promoter (13):
hsa-mir-6077, hsa-mir-555, hsa-mir-1302-10, hsa-mir-6859-2, hsa-mir-4451, hsa-mir-6516, hsa-mir-5188, hsa-mir-5584, hsa-mir-8057, hsa-mir-5087, hsa-mir-1302-3, hsa-mir-4674, hsa-mir-4515

Level 2: binding at a promoter supported by high-throughput data (26):
- hsa-mir-1256
- hsa-mir-1343
- hsa-mir-30c-1
- hsa-mir-30e
- hsa-mir-3130-2
- hsa-mir-3150a
- hsa-mir-3614
- hsa-mir-4639
- hsa-mir-4646
- hsa-mir-4673
- hsa-mir-4723
- hsa-mir-491
- hsa-mir-6079
- hsa-mir-6125
- hsa-mir-6734
- hsa-mir-6735
- hsa-mir-6740
- hsa-mir-6752
- hsa-mir-6812
- hsa-mir-6832
- hsa-mir-6844
- hsa-mir-6859-3
- hsa-mir-6892
- hsa-mir-7111
- hsa-mir-762
- hsa-mir-937
